# 3'-5'-DNA exonuclease activity

Organism: Escherichia coli K-12
Source: Gene Ontology annotations
Aspect: molecular function
Evidence codes: IBA biological aspect of ancestor; IDA direct assay

Catalysis of the sequential cleavage of mononucleotides from a free 3' terminus of a DNA molecule.

Genes annotated directly (6):
- cas3 (CRISPR-associated endonuclease/helicase Cas3): enables, IDA PMID:22521689
- nfo (endonuclease IV): enables, IDA PMID:19751747
- polB (DNA polymerase II): enables, IDA PMID:4927672; IBA
- sbcC (ATP-dependent structure-specific DNA nuclease - SbcC subunit): enables, IDA PMID:9133662
- yhbQ (DNA damage response nuclease YhbQ): enables, IDA PMID:26774489
- yqgF (ribonuclease H-like domain-containing nuclease): enables, IDA PMID:26774489; IBA

Shown not to apply (1):
- dinB (DNA polymerase IV): enables, IDA PMID:10488344

Complexes and other annotated entities (1):
- sbcCD DNA exo/endonuclease complex: enables, IDA PMID:9242643

Further genes annotated to more specific terms (5):
sbcB, xthA, rnt, tatD, orn

Identifier: GO:0008296
Synonyms: 3'-5' exodeoxyribonuclease activity; 3'-5'-exodeoxyribonuclease activity
Parent terms: is a 3'-5' exonuclease activity; is a DNA exonuclease activity, producing 5'-phosphomonoesters
Child terms with annotated genes: single-stranded DNA 3'-5' DNA exonuclease activity (4); double-stranded DNA 3'-5' DNA exonuclease activity (1)
